Relations of Homo sapiens CLSTN2 in curated interaction databases, through Pathway Commons

CLSTN2 interacts with AGR2 (BioGRID) [PMID 30575818]; APBA3 (BioGRID) [PMID 33961781]; BPIFA1 (BioGRID) [PMID 33961781]; CLSTN1 (BioGRID) [PMID 33961781]; CUX1 (BioGRID) [PMID 33961781]; EXOC3 (BioGRID) [PMID 33961781]; LMAN1 (BioGRID) [PMID 33961781]; MYCBP2 (BioGRID) [PMID 33961781]; NUP160 (BioGRID) [PMID 33961781]; NUP37 (BioGRID) [PMID 33961781]; NUP43 (BioGRID) [PMID 33961781]; NUP85 (BioGRID) [PMID 33961781]; RPL23 (BioGRID) [PMID 33961781]; SGPL1 (BioGRID) [PMID 33961781]; SLC12A7 (BioGRID) [PMID 33961781]; SMARCA2 (BioGRID) [PMID 31753913]; SPTB (BioGRID) [PMID 33961781]; TYK2 (BioGRID) [PMID 33961781]; UFSP2 (BioGRID) [PMID 33961781]; UTP20 (BioGRID) [PMID 33961781]; ZMYM1 (BioGRID) [PMID 33961781].